Organism: Sus scrofa
Source: Gene Ontology annotations
Aspect: molecular function
Evidence codes: IBA biological aspect of ancestor; IEA electronic annotation

Genes annotated directly (1):
- PDF: enables, IEA; IBA

GO term: peptide deformylase activity
Catalysis of the reaction: formyl-L-methionyl peptide + H2O = formate + methionyl peptide.
Identifier: GO:0042586
Parent terms: is a hydrolase activity, acting on carbon-nitrogen (but not peptide) bonds, in linear amides
